WDSUB1
Homo sapiens, miEAA, NPInter mature

microRNAs (26):
- hsa-miR-1231
- hsa-miR-144-3p
- hsa-miR-15b-3p
- hsa-miR-16-1-3p
- hsa-miR-19a-3p
- hsa-miR-19b-1-5p
- hsa-miR-19b-2-5p
- hsa-miR-2052
- hsa-miR-29a-3p
- hsa-miR-300
- hsa-miR-3119
- hsa-miR-3140-3p
- hsa-miR-3185
- hsa-miR-337-3p
- hsa-miR-338-3p
- hsa-miR-369-3p
- hsa-miR-381-3p
- hsa-miR-4288
- hsa-miR-452-3p
- hsa-miR-496
- hsa-miR-551b-3p
- hsa-miR-556-3p
- hsa-miR-607
- hsa-miR-632
- hsa-miR-654-3p
- hsa-miR-655-3p
